Organism: Homo sapiens
Source: Enrichr library COMPARTMENTS Curated 2025
Set type: proteins located in a subcellular compartment
Resource: https://compartments.jensenlab.org/Search

Genes (86):
AP1S2, EPN1, AP5Z1, SAR1B, AP5M1, CHMP1B, AP4M1, SEC31A, SCYL1, TMED3, TMED7, AP3M2, AP5B1, SEC24C, AP1M1, AP2S1, SYNJ1, COPB1, SYNRG, SEC23B, NECAP2, ARL6, AP4B1, STON1, NECAP1,
SEC24B, SEC24A, STON2, AP2A1, CLTC, DIPK2A, AP2A2, AP4S1, EPN3, SAR1A, COPE, MYCBPAP, NCALD, AP1M2, KLHL12, SEC13, CLBA1, AP4E1, AP1S3, AP2M1, SEC23A, SEC24D, COPZ2, AP3S1, COPB2,
CLTA, CLTCL1, AP1S1, AP1G2, ENTHD1, EPS15, AP3B1, COPG2, AP3M1, COPG1, AP1G1, SEC31B, SGIP1, AP3D1, EPN2, BAIAP2L2, EPS15L1, SLC18A3, AP3B2, CLTB, PEF1, KCNQ5, AP1B1, COPA, PICALM,
COPZ1, ARCN1, AP3S2, CIDEB, AP2B1, AFTPH, AP5S1, CHMP4B, CHMP2A, PDCD6, CLINT1

Set: COATED MEMBRANE
